Factor: FOXC1 (forkhead box C1)
Species: Homo sapiens
Database: GTRD 20.06
Method: at least one ChIP-seq meta-cluster of the factor in the promoter, -1000 to +100 bp from the transcription start site

Bound genes (97):
- NCOR2 (nuclear receptor corepressor 2)
- CCRL2 (C-C motif chemokine receptor like 2)
- LINC00640 (long independently transcribed non-coding RNA 640)
- RPL6P21 (ribosomal protein L6 pseudogene 21)
- ZYX (zyxin)
- MIR4277 (microRNA 4277)
- PNLIPRP1 (pancreatic lipase related protein 1)
- CHD2 (chromodomain helicase DNA binding protein 2)
- ECE2 (endothelin converting enzyme 2)
- FOXP2 (forkhead box P2)
- LOC101927188 (uncharacterized LOC101927188)
- PLD2 (phospholipase D2)
- RN7SL187P (RNA, 7SL, cytoplasmic 187, pseudogene)
- LINC01132 (long independently transcribed non-coding RNA 1132)
- ABCG1 (ATP binding cassette subfamily G member 1)
- RPS18 (ribosomal protein S18)
- SNORA16A (small nucleolar RNA, H/ACA box 16A)
- TUBA1A (tubulin alpha 1a)
- LTBP3 (latent transforming growth factor beta binding protein 3)
- IVD (isovaleryl-CoA dehydrogenase)
- AL645608.2
- ENSG00000280158
- RHBDF1 (rhomboid 5 homolog 1)
- UBXN8 (UBX domain protein 8)
- Z98884.1
- ENSG00000176700
- NTRK2 (neurotrophic receptor tyrosine kinase 2)
- ENSAP1 (endosulfine alpha pseudogene 1)
- ENSG00000261725
- MIR4697HG
- SLC17A8 (solute carrier family 17 member 8)
- SNHG12 (small nucleolar RNA host gene 12)
- KRT27 (keratin 27)
- MIR6729 (microRNA 6729)
- FAF1-AS1 (FAF1 antisense RNA 1)
- CPLANE1 (ciliogenesis and planar polarity effector complex subunit 1)
- ENSG00000232142
- VILL (villin like)
- SEH1L (SEH1 like nucleoporin)
- LRP1 (LDL receptor related protein 1)
- ENSG00000261423
- XPNPEP1 (X-prolyl aminopeptidase 1)
- RPTOR (regulatory associated protein of MTOR complex 1)
- FABP5 (fatty acid binding protein 5)
- AL157414.1
- LOC100287355 (microtubule associated protein 1 light chain 3 beta pseudogene)
- HSPG2 (heparan sulfate proteoglycan 2)
- PTH1R (parathyroid hormone 1 receptor)
- AOAH (acyloxyacyl hydrolase)
- DCP2 (decapping mRNA 2)
- B4GALT3 (beta-1,4-galactosyltransferase 3)
- ENSG00000248275
- CRYBG2 (crystallin beta-gamma domain containing 2)
- AC010468.2
- SMG6 (SMG6 nonsense mediated mRNA decay factor)
- CLDN7 (claudin 7)
- LINC01671 (long independently transcribed non-coding RNA 1671)
- ZNF638 (zinc finger protein 638)
- PPP1R3F (protein phosphatase 1 regulatory subunit 3F)
- PCYOX1 (prenylcysteine oxidase 1)
- SNORA80C (small nucleolar RNA, H/ACA box 80C)
- AFG2B (AAA ATPase AFG2B)
- MARCKS (myristoylated alanine rich protein kinase C substrate)
- CSF2RB (colony stimulating factor 2 receptor subunit beta)
- ENSG00000254027
- TNFSF15 (TNF superfamily member 15)
- PSMA4 (proteasome 20S subunit alpha 4)
- ENSG00000255790
- STEAP2 (STEAP2 metalloreductase)
- RNU6-1327P (RNA, U6 small nuclear 1327, pseudogene)
- TUBA1C (tubulin alpha 1c)
- NCOA7 (nuclear receptor coactivator 7)
- NR2F2-AS1 (NR2F2 antisense RNA 1)
- FNDC3B (fibronectin type III domain containing 3B)
- CENPP (centromere protein P)
- PFN3 (profilin 3)
- NOL8 (nucleolar protein 8)
- TTR (transthyretin)
- ENSG00000272894
- VPS52 (VPS52 subunit of GARP complex)
- TMTC2 (transmembrane O-mannosyltransferase targeting cadherins 2)
- ATXN2 (ataxin 2)
- SHANK2 (SH3 and multiple ankyrin repeat domains 2)
- ANKS3 (ankyrin repeat and sterile alpha motif domain containing 3)
- NUP214 (nucleoporin 214)
- MIIP (migration and invasion inhibitory protein)
- ENSG00000283141
- ASH2L (ASH2 like, histone lysine methyltransferase complex subunit)
- BOC (BOC cell adhesion associated, oncogene regulated)
- AC003991.1
- CALN1 (calneuron 1)
- ABCA13 (ATP binding cassette subfamily A member 13)
- GAPDHP62 (glyceraldehyde 3 phosphate dehydrogenase pseudogene 62)
- OGFOD3 (2-oxoglutarate and iron dependent oxygenase domain containing 3)
- EFTUD2 (elongation factor Tu GTP binding domain containing 2)
- IL4R (interleukin 4 receptor)
- ITGB2 (integrin subunit beta 2)
